TMEM167A (Homo sapiens): relations recorded in curated interaction databases

TMEM167A interacts with HNRNPH1 (BioGRID) [PMID 26760575]; HSPA8 (BioGRID) [PMID 32687490]; IER3IP1 (IntAct/BioGRID) [PMID 32296183]; RIGI (BioGRID) [PMID 32513696]; RNF4 (BioGRID) [PMID 29180619]; TRIM14 (BioGRID) [PMID 29053956].